# abnormal caput epididymis morphology

Organism: Mus musculus
Source: Mouse Genome Informatics, Mammalian Phenotype annotations of single-gene genotypes

any structural anomaly of the head of the epididymis

Genes whose perturbation gives this phenotype (20):
- 4930590J08Rik (RIKEN cDNA 4930590J08 gene): 4930590J08Rik<em1Qsh>/4930590J08Rik<em1Qsh> PMID:36331537
- Adam7 (a disintegrin and metallopeptidase domain 7): Adam7<tm1Tigm>/Adam7<tm1Tigm> PMID:26246218
- Agbl5 (ATP/GTP binding protein-like 5): Agbl5<tm1.2Ics>/Agbl5<tm1.2Ics> PMID:30635446
- Baz1a (bromodomain adjacent to zinc finger domain 1A): Baz1a<tm1.1Sky>/Baz1a<tm1.1Sky> PMID:24244200
- Cep78 (centrosomal protein 78): Cep78<em1Xjg>/Cep78<em1Xjg> PMID:36756949
- Fshr (follicle stimulating hormone receptor): Fshr<tm1Saco>/Fshr<tm1Saco> PMID:10775161
- Ido1 (indoleamine 2,3-dioxygenase 1): Ido1<tm1Alm>/Ido1<tm1Alm> PMID:21189261
- Iqcg (IQ motif containing G): Iqcg<tm1a(EUCOMM)Wtsi>/Iqcg<tm1a(EUCOMM)Wtsi> PMID:24849454
- Kit (Kit proto-oncogene receptor tyrosine kinase): Kit<W>/Kit<W-v> PMID:32499443
- Kpna6 (karyopherin subunit alpha 6): Kpna6<tm1Bdr>/Kpna6<tm1Bdr> PMID:34473250
- Lgr4 (leucine-rich repeat-containing G protein-coupled receptor 4): Lgr4<Gt(pU-21)1Kymm>/Lgr4<Gt(pU-21)1Kymm> PMID:17079737
- Lhcgr (luteinizing hormone/choriogonadotropin receptor): Lhcgr<tm1Hht>/Lhcgr<tm1Hht> PMID:15514086; Lhcgr<tm1Zmlei>/Lhcgr<tm1Zmlei> PMID:12604639
- Nell2 (NEL-like 2): Nell2<em1Osb>/Nell2<em1Osb> PMID:32499443
- Pax8 (paired box 8): Pax8<tm1Pgr>/Pax8<tm1Pgr> PMID:17210747
- Pla2g3 (phospholipase A2, group III): Pla2g3<tm1Murm>/Pla2g3<tm1Murm> PMID:20424323
- Pltp (phospholipid transfer protein): Pltp<tm1Jia>/Pltp<tm1Jia> PMID:16467369
- Ros1 (Ros1 proto-oncogene, receptor tyrosine kinase): Ros1<tm1Cbm>/Ros1<tm1Cbm> PMID:8675006; Ros1<tm2Cbm>/Ros1<tm2Cbm> PMID:8675006
- Slc4a2 (solute carrier family 4 (anion exchanger), member 2): Slc4a2<tm1Jmed>/Slc4a2<tm1Jmed> PMID:14673081
- Upk1a (uroplakin 1A): Upk1a<em2Mgef>/Upk1a<em2Mgef> PMID:36042152
- Wfdc15a (WAP four-disulfide core domain 15A): Wfdc15a<em1Ohbo>/Wfdc15a<em1Ohbo> PMID:39222051

Further genes annotated to more specific terms (2):
Bmyc, Hexb

Identifier: MP:0002660
Parent terms: is a abnormal epididymis morphology
Child terms with annotated genes: small caput epididymis (5); enlarged caput epididymis (1)
